GO term: septin ring organization
Species: Xenopus tropicalis
Database: Gene Ontology annotations
Description: Control of the formation, spatial distribution, and breakdown of the septin ring.
Identifier: GO:0031106
Synonyms: septin ring organisation
Parent terms: is a septin cytoskeleton organization
Aspect: biological process
Evidence codes: IBA biological aspect of ancestor

Genes annotated directly (2):
- rtkn (rhotekin): involved in, IBA
- anln (anillin, actin binding protein): involved in, IBA
